thiamine diphosphate biosynthetic process
Arabidopsis thaliana, Gene Ontology annotations

The chemical reactions and pathways resulting in the formation of thiamine diphosphate, a derivative of thiamine (vitamin B1) which acts as a coenzyme in a range of processes including the Krebs cycle.

Identifier: GO:0009229
Synonyms: thiamin diphosphate biosynthetic process; thiamin pyrophosphate biosynthesis; thiamin pyrophosphate biosynthetic process; thiamine diphosphate anabolism; thiamine diphosphate biosynthesis; thiamine diphosphate formation
Parent terms: is a thiamine diphosphate metabolic process; is a thiamine-containing compound biosynthetic process; is a organophosphate biosynthetic process
Aspect: biological process
Evidence codes: IBA biological aspect of ancestor; IDA direct assay; IEA electronic annotation

Genes annotated directly (3):
- AT4G29530 (Pyridoxal phosphate phosphatase-related protein): acts upstream of or within, IDA PMID:26537753
- TPK2 (thiamine pyrophosphokinase 2): involved in, IEA; IBA
- TPK1 (thiamine pyrophosphokinase1): involved in, IEA; IBA

Genes annotated directly: involved in, IEA (4):
- AT3G16990 (heme oxygenase-like, multi-helical)
- AT3G24030 (hydroxyethylthiazole kinase family protein)
- TH1 (thiamine biosynthesis protein)
- THIC (thiaminC)
